# hawkinsinuria

Organism: Rattus norvegicus
Source: Rat Genome Database disease ontology annotations
Evidence codes: ISO sequence orthology

An amino acid metabolic disorder characterized by a defect in tyrosine metabolism with transient metabolic acidosis and tyrosinemia that improves with a phenylalanine and tyrosine restricted diet and presence of the hawksin metabolite in the urine throughout life that has material basis in heterozygous mutation in HPD on chromosome 12q24.31.

Genes annotated directly (1):
- Hpd (4-hydroxyphenylpyruvate dioxygenase): ISO from CTD; ISO from OMIM; ISO from ClinVar PMID:10942115

Identifier: DOID:0111362
Synonyms: 4-alpha-hydroxyphenylpyruvate hydroxylase deficiency; 4-HPPD deficiency; 4-hydroxyphenylpyruvic acid dioxygenase deficiency
Parent terms: is a autosomal dominant disease; is a tyrosinemia
